Organism: Homo sapiens
Source: Comparative Toxicogenomics Database

Marker or mechanism genes (14):
- B4GAT1 (beta-1,4-glucuronyltransferase 1): OMIM 615287
- POMK (protein O-mannose kinase): OMIM 615249
- FKTN (fukutin): OMIM 236670, 253800
- POMGNT1 (protein O-linked mannose N-acetylglucosaminyltransferase 1 (beta 1,2-)): OMIM 253280
- RXYLT1 (ribitol xylosyltransferase 1): OMIM 615041
- DAG1 (dystroglycan 1): OMIM 616538
- LARGE1 (LARGE xylosyl- and glucuronyltransferase 1): OMIM 236670, 613154
- GMPPB (GDP-mannose pyrophosphorylase B): OMIM 615350
- B3GALNT2 (beta-1,3-N-acetylgalactosaminyltransferase 2): OMIM 615181
- POMGNT2 (protein O-linked mannose N-acetylglucosaminyltransferase 2 (beta 1,4-)): OMIM 614830
- CRPPA (CDP-L-ribitol pyrophosphorylase A): PMID 22522420, 22522421
- POMT1 (protein O-mannosyltransferase 1): OMIM 236670
- FKRP (fukutin related protein): OMIM 236670, 613153
- POMT2 (protein O-mannosyltransferase 2): OMIM 236670, 613150

Disease: Walker-Warburg Syndrome
Identifier: MESH:D058494
